# negative regulation of cytoplasmic translational elongation

Organism: Arabidopsis thaliana
Source: Gene Ontology annotations
Aspect: biological process
Evidence codes: IBA biological aspect of ancestor; IMP mutant phenotype

Any process that stops, prevents or reduces the frequency, rate or extent of cytoplasmic translational elongation.

Genes annotated directly (1):
- SGS3 (XS domain-containing protein / XS zinc finger domain-containing protein-like protein): involved in, IMP PMID:36640363; IBA

Identifier: GO:1900248
Synonyms: down regulation of cytoplasmic translational elongation; down-regulation of cytoplasmic translational elongation; downregulation of cytoplasmic translational elongation
Parent terms: is a negative regulation of translational elongation; is a regulation of cytoplasmic translational elongation; is a negative regulation of cytoplasmic translation
Regulates: negatively regulates cytoplasmic translational elongation
